# resistance to chemicals: decreased (manumycin A)

Organism: Saccharomyces cerevisiae S288C
Source: Saccharomyces Genome Database phenotype annotations

Genes whose perturbation gives this phenotype (1):
- SPF1 (ion-transporting P-type ATPase SPF1): null, classical genetics PMID:30785834

Parent terms: is a resistance to chemicals: decreased
